PMC6968989 F2
Homo sapiens, Enrichr library PFOCR Pathways 2023

Study: PMC6968989
Set type: genes read from a pathway figure of a published paper
Resource: https://pfocr.wikipathways.org/

Genes (10):
- APC (APC regulator of Wnt signaling pathway)
- BRAF (B-Raf proto-oncogene, serine/threonine kinase)
- FGF23 (fibroblast growth factor 23)
- FGFR1 (fibroblast growth factor receptor 1)
- GNAS (GNAS complex locus)
- KRAS (KRas proto-oncogene, GTPase)
- MDM2 (MDM2 proto-oncogene)
- MMUT (methylmalonyl-CoA mutase)
- NF1 (neurofibromin 1)
- TRPV4 (transient receptor potential cation channel subfamily V member 4)
